Organism: Rattus norvegicus
Source: Alliance of Genome Resources disease annotations
Evidence codes: IEA electronic annotation

Associated genes (1):
- Tmem126b (transmembrane protein 126B): implicated via orthology, IEA based on TMEM126B (Hsa)

Disease: nuclear type mitochondrial complex I deficiency 29
A nuclear type mitochondrial complex I deficiency that has material basis in homozygous or compound heterozygous mutation in the TMEM126B gene on chromosome 11q14.1.
Identifier: DOID:0112084
Synonyms: MC1DN29; TMEM126B-RELATED CONDITION
Parent terms: is a autosomal recessive disease; is a nuclear type mitochondrial complex I deficiency
